Set: GOBP_FOLIC_ACID_METABOLIC_PROCESS
Species: Mus musculus
Database: MSigDB 2026.2.Mm, GO biological process
Description: folic acid metabolic process
Exact source: GO:0046655

Members (8):
Aldh1l1, Mthfsl, Mthfd1, Mtrr, Aldh1l2, Folr1, Shmt1, Dhfr
